# subsequent

Organism: Homo sapiens
Source: Harmonizome dataset GeneRIF Biological Term Annotations
Set type: biological term
Association: gene-biological term associations from literature-supported statements describing functions of genes
Measurement: association by literature curation

Genes (1018):
ABCC1, ABCC8, ABCG1, ABL1, ACAN, ACE, ACE2, ACKR2, ACTC1, ADAM10, ADAM17, ADAM28, ADAMTS13, ADIPOQ, ADORA2A, ADRA2A, ADRA2B, ADRB1, ADRB2, AFG3L2, AFM, AGER, AGFG1, AGT, AHR,
AICDA, AIFM1, AIFM3, AKR1B1, AKT1, AKT2, ALK, AMY2A, ANGPT2, ANGPTL4, ANGPTL6, ANKK1, AOC3, AP1G1, APC, APOA1, APOC3, APOE, APOH, APOL1, APP, APPL1, APTX, AQP5, ARAP1,
AREG, ARHGAP1, ARHGEF2, ARRB1, ARRB2, ARSB, ATF4, ATG5, ATM, ATOX1, ATP2C1, ATP5PO, ATP6AP2, ATP6V0C, ATP8B1, ATR, AURKA, AURKAIP1, AURKB, AVP, AZU1, BAD, BAG1, BAG3, BAK1,
BANF1, BANP, BAX, BBS2, BCL2, BCL2L1, BCL6, BCR, BDKRB1, BDNF, BECN1, BID, BIRC2, BIRC3, BIRC5, BLM, BMP4, BRAF, BRCA1, BRCA2, BRD4, BRIP1, BTG1, BTN1A1, BTRC,
BUB1B, C19orf12, C3, C5AR1, CADM1, CALR, CAMK2G, CAMP, CAMTA1, CAPN1, CAPN2, CASK, CASP2, CASP3, CASP4, CASP5, CASP8, CASP9, CAV1, CBL, CCL11, CCL17, CCL18, CCL2, CCL20,
CCL21, CCL3, CCL5, CCNA1, CCNA2, CCNB1, CCND1, CCR1, CCR6, CCR7, CD14, CD160, CD1B, CD1D, CD200R1, CD209, CD274, CD28, CD4, CD40, CD40LG, CD44, CD55, CDC25A, CDC25B,
CDC42, CDC6, CDH1, CDH5, CDK1, CDK2, CDK4, CDK5R1, CDK5RAP2, CDK7, CDK9, CDKL5, CDKN1A, CDKN1B, CDKN2A, CDT1, CEBPA, CEBPB, CEBPE, CERK, CERT1, CFLAR, CFP, CFTR, CGB3,
CHD4, CHEK1, CHRM1, CHUK, CKB, CKMT1B, CLDN11, CLDN4, CLDN5, CLP1, CLTC, CLU, CNOT8, CNR1, CNTNAP4, COL1A1, COL4A1, COMT, COX17, CPA6, CPSF3, CRBN, CREB1, CRH, CRK,
CRP, CRYGD, CSF3, CTBP1, CTNNA1, CTNNB1, CTSD, CUL3, CUL9, CX3CL1, CX3CR1, CXADR, CXCL10, CXCL12, CXCL8, CXCR3, CYBB, CYC1, CYCS, CYGB, CYLD, CYP19A1, CYP27B1, CYP2C19, CYP2R1,
CYP3A4, CYP4F2, DAB1, DAXX, DBR1, DCAF1, DCBLD2, DCK, DCN, DDB1, DDIT3, DEFA1, DEFA5, DEK, DHX15, DIABLO, DICER1, DISC1, DKK1, DKK3, DLG1, DNM2, DNMT1, DOK2, DOT1L,
DPP4, DPYD, DRD2, DTL, DUSP1, DUSP3, DYRK1A, DYRK2, E2F1, E2F7, EDN1, EEA1, EEF1A2, EFNB1, EGF, EGFR, EGLN2, EGR1, EHF, EIF2AK2, EIF2S1, EIF4EBP1, ELANE, ELAVL1, ELK1,
ENG, ENPP2, ENSA, ENTPD5, EP300, EPHA2, EPM2A, EPO, EPOR, ERAP1, ERBB2, ERCC1, ERCC6, ERG, ESPL1, ESR1, ESR2, ETF1, ETS1, ETV6, EWSR1, EXO1, EZH2, F11R, F2,
F2RL3, F3, F5, F9, FABP4, FADD, FAS, FASLG, FASN, FBN1, FBXO2, FCER1A, FCN2, FGF2, FGFR3, FGG, FHIT, FKBP15, FLCN, FLG, FLI1, FLNA, FLT1, FLT3, FLVCR1,
FOSL1, FOXA1, FOXD1, FOXM1, FOXN1, FOXO1, FOXO3, FOXP3, FUT3, FZD8, GADD45A, GADD45GIP1, GAPDH, GAS6, GATA4, GATA6, GBF1, GBP1, GC, GDF15, GDF9, GEMIN2, GFER, GH1, GHRL,
GHSR, GJA1, GLI2, GLRX, GNA13, GNA15, GNAO1, GNL3L, GNPTAB, GNRHR, GPC3, GPI, GPR68, GRIA1, GRIA2, GRIA3, GRP, GSK3B, GSN, GSTM1, GZMB, H19, HBA1, HBE1, HBEGF,
HBP1, HCK, HDAC1, HDAC4, HDAC6, HELQ, HGF, HIF1A, HIPK2, HLA-DRB1, HMOX1, HMOX2, HNRNPA2B1, HOXB13, HPSE, HRAS, HS6ST1, HS6ST2, HSD11B1, HSF1, HSP90AA1, HSPA13, HSPA1A, HSPB2, HSPD1,
HTRA1, HYAL1, HYOU1, IAPP, ICAM1, ID1, ID3, IDH1, IDH2, IFNA1, IFNAR2, IFNB1, IFNG, IFNL3, IGF1, IGF1R, IGF2, IGFBP1, IGFBP3, IKBKB, IL10, IL12A, IL12RB1, IL13, IL15,
IL17A, IL17RD, IL18, IL1A, IL1B, IL1R1, IL2, IL21, IL21R, IL23A, IL31, IL33, IL4, IL5, IL6, IL6R, IL6ST, IL7, IL7R, INO80, INPP5D, INS, INSR, IRAK1, IRF3,
IRF8, IRS2, ISG15, IST1, ITCH, ITGA2B, ITGA5, ITGA6, ITGAM, ITGAX, ITGB1, ITGB2, ITGB3, ITGB4, ITGB5, JAK2, JAM3, JUN, JUNB, KAT2A, KAT2B, KCNA5, KCNQ1, KDM1A, KDM5D,
KDR, KEAP1, KIF11, KIR3DL1, KISS1, KISS1R, KIT, KLF11, KLK3, KLRC1, KMT2A, KRAS, KRT20, KRT4, KRT5, KRT7, KRT72, LAIR1, LALBA, LAMC2, LAMTOR5, LCK, LCN2, LEF1, LEP,
LGALS1, LGALS13, LGALS3, LGALS9, LHCGR, LIF, LORICRIN, LOX, LOXL2, LPA, LPL, LRP1, LRP6, LRP8, LRRK2, LTA, LTB4R, MAD2L1, MAGED1, MAML1, MAP2K1, MAP2K3, MAP2K5, MAP2K6, MAP3K1,
MAP3K14, MAP3K5, MAPK1, MAPK14, MAPK3, MAPK7, MAPK8, MAPRE1, MAPT, MATK, MC1R, MDM2, MEF2C, MELTF, MET, MICA, MIF, MIR129-1, MIR129-2, MIR143, MIR144, MIR146A, MIR155, MIR16-1, MIR17,
MIR182, MIR205, MIR216A, MIR22, MIR223, MIR30C1, MIR30C2, MIR34A, MIR34B, MIR423, MIR466, MIR548M, MIR608, MMP1, MMP13, MMP14, MMP2, MMP3, MMP7, MMP9, MOCS3, MPG, MPL, MPO, MPZ,
MRC1, MRE11, MSH2, MSN, MTHFR, MTMR2, MTOR, MVP, MX1, MYC, MYCBP, MYD88, MYO5B, NAP1L1, NAPSA, NAPSB, NCAM1, NCF1, NCOA1, NCOA2, NCOR1, NCOR2, NDEL1, NDP, NDRG2,
NDUFA2, NEDD4, NEFL, NEU1, NEUROD1, NEWENTRY, NF1, NFATC1, NFE2, NFE2L2, NFKB1, NFKBIA, NFKBIZ, NGLY1, NHLRC1, NLRP3, NOC2L, NOD1, NODAL, NOL3, NONO, NOS2, NOS3, NOTCH1, NOX4,
NPM1, NPPA, NPPB, NR1H2, NR1H3, NR1H4, NR3C1, NTM, NTN1, NUCB1, NUCLEOLIN, NUP214, OCLN, OLR1, OPA1, OPRD1, OPRK1, ORAI1, ORC2, OSCAR, OXTR, P2RX1, P2RY12, P2RY2, PAK1,
PAPPA, PAPSS1, PARK7, PARP1, PARVA, PAX9, PCNT, PCSK9, PDCD1, PDE3A, PDE8A, PDGFB, PDGFRA, PDIA2, PDX1, PDYN, PEA15, PECAM1, PELI1, PGRMC1, PHLPP1, PICALM, PIK3CA, PIK3CG, PIK3R1,
PIK3R2, PIKFYVE, PIM1, PIM3, PINK1, PINX1, PIWIL1, PLA2G1B, PLA2G4A, PLA2G7, PLAU, PLCG1, PLD1, PLG, PLK1, PLK3, PLN, PLTP, PLXNB1, PMEL, PML, PMVK, POLB, POLD4, POLK,
POLL, POLM, POM121, POMC, POU2F1, POU3F4, PPARD, PPARGC1A, PPM1D, PPM1H, PPP1R3C, PRF1, PRKAA1, PRKAB1, PRKAR1A, PRKCA, PRKCB, PRKCD, PRKCE, PRKCQ, PRKD1, PRKDC, PRKG1, PRKN, PRL,
PRLR, PRMT1, PRNP, PROC, PROM1, PROP1, PRPH, PRPS1, PSCA, PSIP1, PTBP1, PTEN, PTGER2, PTGS2, PTH2R, PTK2, PTK2B, PTPA, PTPN11, PTPN13, PTPN6, PTX3, PXN, PYCARD, PYY,
RAB11B, RAB27A, RAB4B, RAB5A, RAB7A, RABAC1, RABEPK, RAC1, RACK1, RAD18, RAF1, RAP1A, RAP2A, RAPGEF3, RARA, RASA1, RASSF2, RB1, RBBP8, RBM7, RBP4, RBPJ, RBX1, RELA, REV1,
RGS3, RHOA, RHOC, RIGI, RIN1, RIPK1, RNASE3, RNF2, ROCK1, RPL13A, RPS6KA1, RPS9, RPSA, RRAGB, RUNX1, RUNX1T1, RUNX2, RXRA, S100A11, S100A12, S100B, S1PR1, S1PR2, SAA1, SAMHD1,
SBF2, SCO1, SDC1, SEC31A, SELE, SELL, SELP, SELPLG, SEMA4D, SENP3, SERPINA1, SERPINB7, SERPINE1, SERPINF1, SET, SF1, SGCE, SGK1, SGK3, SH2D1A, SHBG, SHC1, SIAH2, SIPA1, SIRT1,
SIRT2, SIRT3, SLC11A1, SLC1A1, SLC3A2, SLC44A1, SLC4A4, SLC6A3, SLC6A4, SLC9A1, SLC9A2, SLC9A3, SMAD3, SMAD4, SMAD6, SMAD7, SMARCA2, SMARCA4, SMARCB1, SMARCD1, SMOC1, SMPD1, SNAI2, SNAP23, SNAPC2,
SNCA, SNORD71, SOCS1, SOCS3, SOD1, SOD2, SOX9, SP1, SPAG1, SPARC, SPHK2, SPI1, SPP1, SQSTM1, SRC, SRSF1, SRY, SSB, SSBP3, SSTR2, SSTR4, ST14, STAT1, STAT3, STAT6,
STIM1, STING1, STMN1, STUB1, STX12, STXBP1, SUGT1, SUV39H1, SYK, SYT1, TACR2, TAF7, TAL1, TBK1, TBXA2R, TCEA1, TENM1, TERF2IP, TERT, TESK1, TET1, TET2, TFAP2A, TFF2, TFPI,
TGFA, TGFB1, TGFB3, TGFBI, TGFBR2, TGFBR3, TGM1, TGM2, THBD, THBS1, THPO, THY1, TICAM1, TIMP1, TIMP2, TIRAP, TLR1, TLR2, TLR3, TLR4, TLR5, TLR6, TLR7, TLR8, TMEFF2,
TMEM214, TMPRSS2, TNC, TNF, TNFRSF10A, TNFRSF10B, TNFRSF11B, TNFRSF1A, TNFRSF1B, TNFRSF8, TNFSF10, TNFSF11, TNFSF13, TNFSF13B, TNRC6A, TOMM70, TOPBP1, TP53, TP53BP1, TP63, TP73, TPMT, TPP1, TPPP, TPX2,
TRA, TRADD, TRAF1, TRAF2, TRAF6, TRHR, TRIM21, TRIM28, TRIM5, TRIM6, TRIM65, TRPA1, TRPC1, TRPC3, TRPC6, TRPM2, TRPV1, TSC22D3, TTBK1, TTC1, TTR, TUT1, TWIST1, TXN, TXNIP,
TXNRD1, TYK2, U2AF2, UBE2G1, UBE2I, UBE2L6, UBR5, UBXN6, UCHL1, UGDH, UPF3B, USP46, VAMP3, VASP, VCAM1, VCAN, VCP, VEGFA, VEGFC, VIPR1, VPS33B, VPS4B, VWF, WASHC4, WASHC5,
WASL, WEE1, WNT1, WNT10B, WNT9A, WRAP53, WRN, WT1, WWOX, WWTR1, XIAP, XPC, YAP1, YES1, YWHAE, YWHAQ, ZEB1, ZNF438
